# Distal shortening of limbs

Organism: Homo sapiens
Source: Human Phenotype Ontology gene annotations

Genes with this phenotype in their diseases (3):
- GLI3 (GLI family zinc finger 3): Pallister-Hall syndrome (OMIM:146510)
- HDAC6 (histone deacetylase 6): X-linked dominant chondrodysplasia, Chassaing-Lacombe type (OMIM:300863)
- PTH1R (parathyroid hormone 1 receptor): Blomstrand lethal chondrodysplasia (ORPHA:50945, very frequent)

Identifier: HP:0006402
Synonyms: Short outer part of limbs
Parent terms: is a Limb undergrowth
